# tryptophan-tRNA ligase activity

Organism: Homo sapiens
Source: Gene Ontology annotations
Aspect: molecular function
Evidence codes: EXP inferred from experiment; IBA biological aspect of ancestor; IDA direct assay; IEA electronic annotation; IMP mutant phenotype; NAS non-traceable author statement; TAS traceable author statement

Catalysis of the reaction: ATP + L-tryptophan + tRNA(Trp) = AMP + diphosphate + L-tryptophanyl-tRNA(Trp).

Genes annotated directly (2):
- WARS1 (tryptophanyl-tRNA synthetase 1): enables, EXP PMID:1761529; IMP PMID:28369220; NAS PMID:8496617; IEA; 1 more
- WARS2 (tryptophanyl tRNA synthetase 2, mitochondrial): enables, IDA PMID:10828066; TAS; IEA; IBA

Identifier: GO:0004830
Synonyms: tryptophanyl-tRNA synthetase activity
Parent terms: is a aminoacyl-tRNA ligase activity
